GeneRIF Biological Term Annotations
Organism: Homo sapiens
Source: Harmonizome
Statements describing functions of genes distilled from biomedical publications

AHR, AHRR, AR (p185a)
ENG, KIT, MMP9, SMAD1, TGFB1 (hemangioblast)
HES1, HES5 (phes1)
FANCL, GGN (pog)
MYCN, SLC6A2 (tudy)
COL7A1, ERCC2, SOD1, XRCC3 (toenail)
MIR143, MIR145, SMARCA4 (mirs143145)
GHR, HLA-E, HLA-G, IGF1, IRS1, TRIM5 (pygmies)
MIR191, MIR342, MIR510 (mirna510)
ABCB1, ABCG2 (bosutinib)
MEIS2, MEIS3 (meis32)
ADAMTS13, APOE (pfh)
MAPK8, RNASE1 (pe5)
C1QBP, RUNX3 (p33)
ACO1, CISD1, GLUD1 (mitoneet)
KRT12, KRT3 (meesmann)
POLD2, SEC16A, SEC23IP (p125)
HBA1, HBB, SLC4A1 (hemoglobinopathy)
HMGB1, HSPB2, INSR, SLC26A4, TOP2A (salicylate)
CD86, CDKN1B, RPS10, SLC6A4, UHMK1 (s10)
CGAS, STING1 (cgas)
ADAMTS13, ITGA4, ITGB1, THBS1, THSD1 (tsp)
ABCA3, ITGB4 (desquamative)
BDNF, FFAR4, GRIN2B, PKD1L3, TAS1R3 (gustatory)
B2M, BRAF, KDR, MAPT, SNCA (seeded)
GLUD1, SUOX (sulfite; Sulfite is an inorganic anion, which is the conjugate base of hydrogen sulfite. (Chemical Entities of Biological Interest Ontology, CHEBI_17359))
ADK, CTLA4, GZMB, IFNG, PDCD1, TNF (rasmussen)
ABCC9, APP, CYP2C9 (coarse)
CGB3, KLF6, OCLN, PSG5, TJP1 (psg; A multisubunit proteasome complex that localizes in the cytoplasm as dot-like structures when cells are in a quiescent state. (Gene Ontology, GO_0034515))
BID, CTSD (phe24)
